Compound: GSK571989A
Species: Homo sapiens
Database: Probes & Drugs

Targets (7):
- BMP2K (BMP2 inducible kinase): inhibitor; biochemical pActivity 5.73
- MAP3K1 (mitogen-activated protein kinase kinase kinase 1): inhibitor; biochemical pActivity 5.8
- MAP4K5 (mitogen-activated protein kinase kinase kinase kinase 5): inhibitor; biochemical pActivity 5.78
- MAPK6 (mitogen-activated protein kinase 6): inhibitor; biochemical pActivity 5.81
- PIK3CD (phosphatidylinositol-4,5-bisphosphate 3-kinase catalytic subunit delta): inhibitor; biochemical pActivity 6.73
- PLK1 (polo like kinase 1): inhibitor; biochemical pActivity 7.21; cellular pActivity 8.22
- PLK3 (polo like kinase 3): cellular pActivity 5.96
